GO term: NURF complex
Species: Drosophila melanogaster
Database: Gene Ontology annotations
Description: An ISWI complex that contains an ATPase subunit of the ISWI family (SNF2L in mammals), a NURF301 homolog (BPTF in humans), and additional subunits, though the composition of these additional subunits varies slightly with species. NURF is involved in regulation of transcription from TRNA polymerase II promoters.
Identifier: GO:0016589
Synonyms: nucleosome remodeling factor complex
Parent terms: is a ISWI-type complex
Aspect: cellular component
Evidence codes: IBA biological aspect of ancestor; IDA direct assay; IEA electronic annotation; IPI physical interaction; NAS non-traceable author statement; TAS traceable author statement

Genes annotated directly (5):
- E(bx) (Enhancer of bithorax): part of, IDA PMID:11583616; NAS PMID:16821138; IDA PMID:19629165; IEA; 1 more
- Caf1-55 (Chromatin assembly factor 1, p55 subunit): part of, TAS PMID:12502740; NAS PMID:16821138; IDA PMID:19629165; IPI with Iswi PMID:9419341; 1 more
- Nurf-38 (Nucleosome remodeling factor - 38kD): part of, TAS PMID:12502740; NAS PMID:16821138; IDA PMID:19629165; IDA PMID:9784495; 2 more
- Iswi (Imitation SWI): part of, TAS PMID:12502740; TAS PMID:14635254; NAS PMID:16821138; IDA PMID:19629165; 3 more
- CG33695 (uncharacterized protein): part of, IBA
